# PMC6021240-oncotarget-09-27605-s009.xlsx-Sheet1-RREB1 RREB1

Organism: Homo sapiens
Source: Enrichr library Rummagene transcription factors
Set type: gene sets mined from supplementary tables of open-access papers
Resource: https://rummagene.com/

Genes (28):
- ACO2 (aconitase 2)
- ADRA2C (adrenoceptor alpha 2C)
- CCDC28A (coiled-coil domain containing 28A)
- CCT7 (chaperonin containing TCP1 subunit 7)
- CD69 (CD69 molecule)
- CDK8 (cyclin dependent kinase 8)
- CEP192 (centrosomal protein 192)
- CGRRF1 (cell growth regulator with ring finger domain 1)
- DYRK1B (dual specificity tyrosine phosphorylation regulated kinase 1B)
- GAS1 (growth arrest specific 1)
- HES1 (hes family bHLH transcription factor 1)
- HKDC1 (hexokinase domain containing 1)
- IRF8 (interferon regulatory factor 8)
- LRP8 (LDL receptor related protein 8)
- ME1 (malic enzyme 1)
- MRPS22 (mitochondrial ribosomal protein S22)
- NR4A1 (nuclear receptor subfamily 4 group A member 1)
- PIK3R1 (phosphoinositide-3-kinase regulatory subunit 1)
- PIP4K2B (phosphatidylinositol-5-phosphate 4-kinase type 2 beta)
- PKP1 (plakophilin 1)
- SH3BGR (SH3 domain binding glutamate rich protein)
- SHMT1 (serine hydroxymethyltransferase 1)
- SLC12A2 (solute carrier family 12 member 2)
- SPHK1 (sphingosine kinase 1)
- SRD5A1 (steroid 5 alpha-reductase 1)
- TAP2 (transporter 2, ATP binding cassette subfamily B member)
- VANGL1 (VANGL planar cell polarity protein 1)
- VDAC1 (voltage dependent anion channel 1)

Study: PMC6021240
